Relations of Homo sapiens SMR3B in curated interaction databases, through Pathway Commons

SMR3B interacts with ATAD5 (BioGRID) [PMID 24981860]; AXL (IntAct/BioGRID) [PMID 32707033]; BCHE (IntAct/BioGRID) [PMID 28514442, 33961781]; BRD4 (IntAct/BioGRID) [PMID 24981860]; CDKL3 (IntAct/BioGRID) [PMID 32707033]; CRTAP (BioGRID) [PMID 33961781]; CST1 (BioGRID) [PMID 24981860]; E2F6 (IntAct/BioGRID) [PMID 27705803]; FOXO1 (BioGRID) [PMID 36964488]; HOMER3 (IntAct/BioGRID) [PMID 32296183]; MUC7 (IntAct) [PMID 16203048]; RAD21 (BioGRID) [PMID 22145905]; RASSF10 (IntAct/BioGRID) [PMID 24366813]; RPS6KA4 (IntAct/BioGRID) [PMID 32707033]; SAT2 (IntAct/BioGRID) [PMID 24981860]; SNRPF (IntAct/BioGRID) [PMID 28514442, 33961781]; STK4 (IntAct) [PMID 23386615]; TIMM10 (BioGRID) [PMID 33961781]; TNFRSF19 (IntAct/BioGRID) [PMID 28514442, 33961781]; UBQLN1 (IntAct/BioGRID) [PMID 25416956]; UBQLN2 (IntAct/BioGRID) [PMID 32296183]; UBTD2 (IntAct/BioGRID) [PMID 26186194, 28514442, 33961781].